Organism: Pseudomonas aeruginosa PAO1
Source: iModulonDB, dataset precise364
Method: independent component analysis of an RNA expression compendium
Expression variance explained: 0.38%

Member genes:
- PA3718: major facilitator superfamily transporter [Amino acid transport and metabolism]
- mexR (PA0424): multidrug resistance operon repressor MexR [Transcription]
- mexA (PA0425): multidrug resistance protein MexA [Cell wall/membrane/envelope biogenesis]
- PA1343: hypothetical protein
- armR (PA3719): MexR antirepressor ArmR
- PA3720: hypothetical protein
- nalC (PA3721): transcriptional regulator [Transcription]
- esrC (PA4596): transcriptional regulator [Transcription]
- oprJ (PA4597): multidrug efflux outer membrane protein OprJ [Cell wall/membrane/envelope biogenesis]
- mexD (PA4598): resistance-nodulation-cell division (RND) multidrug efflux transporter MexD [Intracellular trafficking, secretion, and vesicular transport]
- mexC (PA4599): resistance-nodulation-cell division (RND) multidrug efflux membrane fusion protein MexC [Cell wall/membrane/envelope biogenesis]
- PA4774: hypothetical protein [Amino acid transport and metabolism]
- pmrA (PA4776): two-component regulator system response regulator PmrA [Signal transduction mechanisms]
- PA4838: hypothetical protein [Function unknown]

iModulon: EsrC iModulon
Regulator: NfxB or EsrC
Function: RND efflux pump
Category: Defense Mechanisms
Overlap with the known regulon: precision 21%, recall 100%
